Organism: Drosophila melanogaster
Source: Gene Ontology annotations
Aspect: cellular component
Evidence codes: IBA biological aspect of ancestor; IEA electronic annotation; IGI genetic interaction; ISS sequence or structural similarity; NAS non-traceable author statement; TAS traceable author statement

Genes annotated directly (8):
- Blos1 (Biogenesis of lysosome-related organelles complex 1, subunit 1): part of, NAS PMID:20015953; TAS PMID:20015953; IGI with Pldn PMID:28317021; IEA; 2 more
- Blos2 (Biogenesis of lysosome-related organelles complex 1, subunit 2): part of, NAS PMID:20015953; TAS PMID:20015953; IBA; ISS PMID:20015953
- Blos3 (Biogenesis of lysosome-related organelles complex 1, subunit 3): part of, NAS PMID:20015953; TAS PMID:20015953; IBA; ISS PMID:20015953
- Blos4 (Biogenesis of lysosome-related organelles complex 1, subunit 4): part of, NAS PMID:20015953; TAS PMID:20015953; IBA; ISS PMID:20015953
- Dysb (Dysbindin): part of, NAS PMID:20015953; TAS PMID:20015953; IGI with Pldn PMID:28317021; ISS PMID:20015953
- Muted (muted): part of, NAS PMID:20015953; TAS PMID:20015953; IEA; IBA; 1 more
- Pldn (Pallidin): part of, NAS PMID:20015953; TAS PMID:20015953; IGI with Pldn PMID:28317021; IGI with Blos1 PMID:28317021; 2 more
- Snapin (SNAP associated protein): part of, NAS PMID:20015953; TAS PMID:20015953; IEA; IBA; 1 more

GO term: BLOC-1 complex
A protein complex required for the biogenesis of specialized organelles of the endosomal-lysosomal system, such as melanosomes and platelet dense granules. Many of the protein subunits are conserved between mouse and human; the mouse complex contains the Pallidin, Muted, Cappuccino, Dysbindin, Snapin, BLOS1, BLOS2, AND BLOS3 proteins.
Identifier: GO:0031083
Parent terms: is a BLOC complex
